Organism: Homo sapiens
Source: Enrichr library CellMarker Augmented 2021
Set type: marker genes of a cell type
Resource: http://biocc.hrbmu.edu.cn/CellMarker/

Genes (97):
ACOX2 ACVRL1 ADGRL4 ANPEP AOX1 APLP2 ARAP3 ARHGEF17 ARHGEF40 BGN C1QTNF5 CDC42EP1 COL18A1 COL4A1 COL4A2 COL6A1 CRIM1 CTNND1 DAB2 DNMBP DOCK1 ECSCR EFEMP1 EHD2 EMP1
EPAS1 EPHA2 FAM114A1 FAM20C FBLIM1 FKBP9 FN1 FSTL1 HSPG2 HTRA1 HTRA3 IGFBP4 IL13RA1 ITGB5 JAG1 KDR KIF13A LAMB2 LAMC1 LRP1 LTBP2 MEDAG MMP14 MMP2 MRC2
MRGPRF MXRA5 MYL9 MYOF NDST1 NECTIN2 NID1 NTN4 OLFML2B OLFML3 PAPSS2 PARVA PLAU PLPP3 PLSCR4 PLXNA2 PLXND1 PODXL POSTN PXDC1 RBPMS RCN3 ROBO4 RRBP1 S100A16
SEMA3F SERPINE1 SH3BP4 SH3PXD2B SLCO2A1 SNX33 SRPX2 STEAP3 TAGLN TCF7L2 TCN2 TEK TGFBI TGM2 TIMP2 TM4SF1 TNS2 TNS3 TPM2 TRPV4 UACA WLS

Gene set: Pluripotent Stem cell:Skin
